microRNA set: GO0060710 chorio allantoic fusion
Species: Mus musculus
Database: miEAA, miRWalk GO mature

microRNAs (7):
mmu-miR-181a-5p, mmu-let-7b-5p, mmu-miR-340-5p, mmu-miR-758-3p, mmu-miR-7b-5p, mmu-miR-26b-5p, mmu-miR-9-5p
